Organism: Xenopus tropicalis
Source: Alliance of Genome Resources disease annotations
Evidence codes: IEA electronic annotation

Associated genes (12):
- cat (catalase, gene 1): marker via orthology, IEA based on Cat (Rno)
- cat.2 (catalase, gene 2): marker via orthology, IEA based on Cat (Rno)
- cat.3 (catalase, gene 3): marker via orthology, IEA based on Cat (Rno)
- dnajc12 (DnaJ heat shock protein family (Hsp40) member C12): implicated via orthology, IEA based on DNAJC12 (Hsa)
- duox2 (dual oxidase 2): implicated via orthology, IEA based on bli-3 (Cel)
- g6pd (glucose-6-phosphate dehydrogenase): marker via orthology, IEA based on G6pd (Rno)
- hnf1a (HNF1 homeobox A): implicated via orthology, IEA based on Hnf1a (Mmu)
- nefh (neurofilament heavy chain): marker via orthology, IEA based on Nefh (Rno)
- pah (phenylalanine hydroxylase): implicated via orthology, IEA based on Hn (Dme), PAH (Hsa), Pah (Mmu), pah-1 (Cel)
- psph (phosphoserine phosphatase): marker via orthology, IEA based on Psph (Rno)
- pts (6-pyruvoyltetrahydropterin synthase): implicated via orthology, IEA based on PTS (Hsa)
- qdpr (quinoid dihydropteridine reductase): implicated via orthology, IEA based on QDPR (Hsa)

Further genes annotated to more specific terms (2):
- pcbd1 (pterin-4 alpha-carbinolamine dehydratase 1)
- gch1 (GTP cyclohydrolase 1)

Disease: phenylketonuria
An amino acid metabolic disorder that is characterized by a mutation in the gene for the hepatic enzyme phenylalanine hydroxylase (PAH), rendering it nonfunctional.
Identifier: DOID:9281
Synonyms: atypical phenylketonuria; atypical PKU; BH4 deficiency; classical phenylketonuria; Folling's disease; Folling Disease
Parent terms: is a Metabolic Brain Diseases, Inborn; is a amino acid metabolic disorder
Child terms with annotated genes: BH4-deficient hyperphenylalaninemia C (1); BH4-deficient hyperphenylalaninemia D (1); BH4-deficient hyperphenylalaninemia A (1); BH4-deficient hyperphenylalaninemia B (1)
